Cronobacter sakazakii ATCC BAA-894: curated Gene Ontology annotations
Source: UniProt-GOA
Evidence codes: IMP mutant phenotype; ISS sequence or structural similarity

cell outer membrane (cellular component, GO:0009279)
- mliC (Membrane-bound lysozyme inhibitor of C-type lysozyme): located in, ISS

cytoplasm (cellular component, GO:0005737)
- trmJ (tRNA (cytidine/uridine-2'-O-)-methyltransferase TrmJ): located in, ISS

single-species surface biofilm formation (biological process, GO:0090606)
- ESA_00281 (Uncharacterized protein): involved in, IMP PMID:20118366
- ESA_00282 (DUF7943 domain-containing protein): involved in, IMP PMID:20118366

alpha,alpha-trehalose-phosphate synthase (UDP-forming) activity (molecular function, GO:0003825)
- otsA (Trehalose-6-phosphate synthase): enables, ISS

magnesium ion binding (molecular function, GO:0000287)
- cof (HMP-PP phosphatase): enables, ISS

phosphatase activity (molecular function, GO:0016791)
- cof: enables, ISS

protein homodimerization activity (molecular function, GO:0042803)
- hemF (Oxygen-dependent coproporphyrinogen-III oxidase): enables, ISS

ribonucleoside triphosphate phosphatase activity (molecular function, GO:0017111)
- ESA_03344 (Inosine/xanthosine triphosphatase): enables, ISS

tRNA (cytidine(32)-2'-O-ribose)-methyltransferase activity (molecular function, GO:0106339)
- trmJ: enables, ISS

tRNA (cytidine(32)/uridine(32)-2'-O-ribose)-methyltransferase activity (molecular function, GO:0160206)
- trmJ: enables, ISS
